# amygdalohippocampal area

Organism: Mus musculus (genes given as human orthologs)
Source: Harmonizome dataset Allen Brain Atlas Adult Mouse Brain Tissue Gene Expression Profiles
Set type: tissue
Association: gene-tissue associations by differential expression of gene across tissues
Measurement: gene expression by in situ hybridization

A cytoarchitecturally defined portion of the periamygdalar area and the cortical amygdalar nucleus at the caudal extreme of the amygdala. (Uber Anatomy Ontology, UBERON_0034673)

High expression (499):
KCNC4, CPNE2, C11orf65, ALOXE3, SPEM1, IL17D, NCAM2, KCTD6, SERTM1, GRK3, THRA, THBS3, SOCS2, TRHR, LHX2, FOXO1, UNC5A, RRS1, SLC2A9, FAM241B, EGLN2, OXTR, LMAN2L, ZXDC, MAEL,
SMOC1, AK5, DIO3, PEA15, COL23A1, ILF2, PDCD4, HNF1B, PCDH19, LYPD1, FIBCD1, PDE11A, HNRNPK, NECTIN1, TNFSF4, GPR162, MAPK8IP2, SSTR1, AP5M1, FHIP1A, RAPGEF4, SMPD4, GRHL1, NVL, MOXD1,
HTR3A, CHST1, USP53, IFT56, DPM1, UNC5D, GDAP1L1, LY6H, NR2F1, SLC2A3, STKLD1, FAM111A, FBXL6, WDR13, STRC, NHSL1, RAG1, UXS1, GPRASP1, FEM1A, SYN2, ACVR2A, RAB27A, CCDC42, GSDMA,
ZNF226, PKHD1, COPS8, SSR3, ERLEC1, IL2RG, XPOT, TOMM6, PTPN1, AK2, AUTS2, TSPAN33, SDC3, SHTN1, SLC4A10, ELMO2, CDH13, GMIP, MTFP1, HINFP, GINS3, SLC16A2, EFNA3, PSD3, MAGEB5,
USP42, B3GNT4, TFR2, POPDC1, SORBS2, SPNS2, ATP5IF1, IFT38, TWSG1, PFKP, GPR85, INHA, L2HGDH, NOP16, CUL1, HNRNPC, XPO7, CDRT4, LPL, GABRB1, PRKAG2, TOX3, ASCC2, LRRN2, RSPO3,
C8orf34, CALHM5, SLC16A14, ACTG1, MACC1, CBL, GPS2, MET, TAOK1, MAPK3, DBN1, SLC30A3, FZD3, EIF4EBP2, POGLUT2, CHRNA7, CPT1C, KCTD4, MESP1, PLXNC1, CARM1, SGCE, YIPF5, NLE1, DDX39B,
CA12, MRPL52, CSRNP2, EXOC7, CRIM1, PRRC2B, TNRC6C, MRPS31, TRPC4, POMK, XDH, PRKCZ, SAXO5, RPL22, ZNF316, TOP2B, CHCHD6, SFSWAP, NKAIN2, GET4, SYT17, CABIN1, FAM181B, PFKFB4, SLC25A22,
RPS6KB1, NLRP2, MPDZ, CSNK1G1, CHMP1A, CHL1, CPNE6, BTG3, ANKRD10, SLIT3, AUP1, ANKLE2, PROZ, PLXND1, CPB1, SOWAHA, GNPAT, ARMC10, PAK3, ZNF25, FYCO1, TCEAL9, ITM2C, RASAL1, KRAS,
MACIR, COLGALT1, RAX, MYLK3, FBLN2, PTPRK, ARF1, BCL2L2, RIOK3, NFU1, TIA1, CDKN2C, RGL1, ROGDI, RNPEPL1, ADAM33, FBXO6, GTF2H4, RMND1, ADAM15, KBTBD7, PIP5K1B, CHMP2B, ZBTB35, CPD,
FLOT1, OAS3, HARBI1, KLRG1, GUCY2F, NEGR1, DPPA2, CFAP276, CMTR1, SLTM, DENND1A, PPP2CA, GALNT16, SON, SLC18A1, PEX5, TXNDC9, C2CD5, RGS14, CROCC, RNF167, DKK1, PSAP, GLRX2, CPNE7,
NFIB, IRS2, NAA40, GRIA1, RNF121, TSPAN13, TMIE, GMDS, ILKAP, KCNV2, EIF2B2, SLC9A2, BTBD7, NPTX1, MYH11, INTS4, ARHGEF7, SLK, CLIP4, DGKG, YAP1, XRCC6, DHRS4, CMBL, MFSD2A,
HAUS8, ENTR1, PDE6A, TTK, MCEE, ADCY6, ZMYND11, C8orf58, TMEM248, HMOX2, TAP2, MSH3, TERT, OR1N2, PBX2, SEPTIN6, TRH, NPR3, CDH16, PLCZ1, ADAM2, EPB41L4B, NANP, XKR4, LRRC25,
DNAJC16, TRIM24, CLSPN, EFTUD2, CRTC2, B4GALNT3, NOL11, TIMP2, FOXG1, MRPL27, PRR12, BID, FGF2, JPH4, DOCK4, MRPL11, KDM4B, ADCY9, TASP1, YIPF4, CORT, CCDC137, TRPV1, PUS10, USP16,
NEO1, PCDH17, PNLIPRP2, STN1, TMEM116, ST3GAL1, TTC14, PPOX, ATP5PD, GALNT18, PTRH2, COA5, BCL9, DPM2, USP24, RREB1, GRIA3, GMPR2, SIX1, CNFN, GALNT11, ALDH6A1, ALOX12B, SNRNP27, GPN2,
ZKSCAN3, CLDN19, TFPT, GAS1, SPTBN4, CEP170B, PRPF8, UNC119, C12orf57, PCDH20, IL25, ZFP37, ZNF627, TEX10, MFGE8, ESR1, SLC34A3, IFI35, LIME1, TADA2A, AK1, NABP2, PCDHB14, TMEM179B, LUC7L3,
ERCC3, MDP1, KLHL3, DAPK1, ACTN4, WDR74, TRPC7, EEFSEC, TMLHE, TCEAL5, CD5L, PTPRE, CASZ1, H2AC25, TMEM9, SERP2, PPP1R7, SEC63, ZNF362, DDX25, RASGEF1A, ELFN2, MZB1, PCGF6, ZNF593,
ZFAND2B, LRRC45, PDLIM1, PLEKHA1, ABHD16A, CELF3, DBR1, GFM2, GPR101, PHYHIP, ADAMTS13, CCDC43, EIF4ENIF1, RALGPS2, ZNF524, CBX3, KCNF1, IPO13, TM9SF2, SHMT1, ADCY8, PDE9A, CDC14B, PTBP3, PDK1,
LPCAT3, HENMT1, VRK2, PRKAR1A, ATF7IP2, ZNF148, CMTM4, CHRD, FANCE, HACD2, VPS54, PCGF1, ANKZF1, SLC43A1, AURKB, TIPE3, RCC1L, ATXN1, QSOX2, TPM3, CCN3, TIMM17B, RBM26, FBXO21, NNMT,
IQCC, EML6, RNF10, CDH4, TEX13A, AMZ2, GPRIN1, LTBP4, NBEA, SPINK8, SPTBN1, ANKMY2, LANCL2, HNRNPDL, ZDHHC6, CPLX4, TRAFD1, PNCK, PPM1D, MRPS5, ROR1, KLK5, PLA2G2C, SGIP1, CA4,
SMARCC1, ABHD5, LPIN3, HRAS, TRPC6, HNRNPD, EIF3C, GJB2, ARSA, FBXO25, ADCY4, TBPL1, MAS1, GRXCR2, BRINP3, TBC1D10B, MYO1H, DLG4, FBXL19, RSL24D1, DPY30, CCN5, SLC52A2, FCSK

Low expression (718):
GPR179, RASA4, MEFV, CHML, PSMB9, GEMIN6, PLCL1, C6orf163, LRRC10B, MARVELD3, FHOD3, CHD9, ASB10, PCDHB11, LIMS1, DGKI, TERB2, TRIM16, ERGIC2, FN3K, COX6A1, NIPAL4, LGMN, OR4K2, ABCA7,
STXBP3, LIPF, PDE8A, ERN1, C9orf72, KCNK15, LHFPL6, CAVIN4, PLCH1, RBPJL, TMEM65, SPESP1, SLC12A2, AMPD1, LGI3, RASGRP2, PCDHB8, VWA8, G6PD, CHODL, COLEC11, PLEKHG3, ANO10, POLA1, DIP2B,
PCDHGB3, FGF16, OPALIN, BCAR1, CPTP, ARHGEF15, FMO3, CLDN11, PLCB4, PLBD2, H1-3, NTRK1, MED21, PDZD7, KCNIP4, FUNDC2, PTGFR, H1-2, TPST2, MGAT5, REG3A, PAQR5, MVB12A, PLIN1, LOC100129361,
INPP5A, OR5J2, PEPD, SPSB1, ACSS2, CD82, LTC4S, CARMIL1, KCNJ10, METRN, KCNA2, DCK, YES1, CCM2, MMP27, ALPI, KIF13A, UGT8, PHYH, HCN2, TSC22D3, ARHGEF10L, SYTL2, PAX4, PIDD1,
RASAL3, PSMB6, PTN, TANGO6, TRIM66, C14orf93, CDH20, CPM, GIP, CLEC5A, CYP24A1, COX5A, EPB41L3, LRP2, SNX6, KCNH2, NPHS1, ERVFRD-1, DEPDC5, SRL, MAP4K4, ATOSB, KLHL29, TRIM6-TRIM34, ITGA5,
PAQR8, ADAMTSL3, EDN1, CTSV, H1-6, ENPEP, CCR6, MAP7D2, LOC100507656, PRKCH, AVL9, GPC2, ADIPOR2, PSAT1, PHOSPHO1, CYP2F1, PHACTR3, GPX4, GSR, CXCL3, CPEB2, CD3G, PRDX1, CNTNAP1, TTLL10,
PRKD1, ASPNAT, GFER, PAQR7, CHGB, FBXO3, SLC25A39, CLUH, RPS6KB2, DENND5B, RHOA, MINPP1, FAM170A, TTBK2, HNRNPR, DOCK11, CCDC191, PIEZO1, MAG, FMNL3, FRMD4B, RIIAD1, NUDT18, SUCLG1, BEAN1,
GRIP2, GTPBP8, PDCD6IP, NMRAL1, NFATC2, CORO6, PADI2, TMEM250, PHACTR4, TIMM23, FA2H, ZNF182, CLIC4, LPAR1, APLN, CASQ2, TUBAL3, SPN, MOBP, KRT71, TTYH2, PPP1R14A, NSMAF, ANXA5, LRRC8C,
LETM2, MAP2K6, LRRC34, EML3, SLC2A1, FGF18, UGT3A1, PARVB, SEC24A, TMEM41B, SOD1, NFASC, TAS2R10, PLCXD2, HIP1R, CEP164, GRAMD2B, VCL, COL11A2, GRM3, TSPAN17, CDR2L, SPRY4, NIPSNAP2, CRYAB,
NR1H2, EFHC2, B4GALT4, PLXNB3, PLEKHH1, MTRFR, H3C15, AHNAK, ABCB9, SHCBP1, MBIP, CRYBG1, SNUPN, RAB44, ARHGAP5, CREG1, MED4, SLC25A25, FUT9, KAT5, MBP, SCRN1, PNN, SNAPIN, CD109,
TAS2R31, TOM1L2, DDR1, OR1D2, AMIGO1, SLAMF1, NDRG1, OPN3, PRDM6, SEPTIN4, GALNT13, NXPH4, JUP, VWF, ALDH2, TMEM169, B3GALNT2, PTGDS, CNNM2, HAUS2, ARHGAP23, ITPK1, KLC4, FAM124B, NIF3L1,
GMNC, INSL6, ZBTB7A, ASPA, MSI1, PPIE, IGSF9B, PRAM1, HIVEP1, PSMC6, CXXC5, SFXN5, SERINC3, HR, NPC1, HAPLN4, TUBB4A, IDH3G, PIP5KL1, TSPAN11, OR4N5, FPR2, POU2F3, SWSAP1, IL7R,
WDCP, PTCHD1, ZFP36L2, C8G, RPRD1B, PHLPP1, ANKRD34B, DHDDS, SOS2, COL27A1, DDIT3, MPC1, QDPR, ST8SIA1, RBMS1, SCRT2, DNAAF9, DESI1, ACP6, ALDH1A1, SLC5A8, CLVS1, SHOC1, CCL1, ACMSD,
PSEN2, EXOG, IL6ST, C17orf67, CHAF1B, UFSP2, KIF5A, SLC38A5, FNDC5, CKB, SLC7A13, KLK6, UBA7, SLC38A2, PSMB1, DYNC1I1, SORBS3, CCR4, TMC7, PI4K2A, DIPK2A, SIRT2, FBXO33, TCIRG1, SERF2,
PANX1, KCNJ8, KCNRG, ITFG2, FCN1, RNF7, SLC22A23, FAM228B, HEMK1, RAB33A, FAF2, XKR6, FHDC1, EGFL8, CD248, CA2, RADX, SEMA6D, RTKN, SUOX, KLHDC8A, CDH18, LLGL1, C17orf58, SHROOM4,
TRMT2B, DCAF8, FASTKD2, TAGLN3, PTRH1, TUBA3E, SLC36A1, GREM1, HPSE, VAMP3, TAS2R4, EPHB1, RUFY2, MCAM, OR5I1, SUCLA2, CHCHD1, TNFSF8, CNTN2, IGFBP2, USP6NL, CASP16P, LNPEP, ELOVL1, SBK3,
SNX29, LSP1, S100B, FBXL17, OR13A1, PDE12, OR4M1, ZIC5, LPAR6, LYPLA1, MALSU1, NOL7, MYO10, FANCD2OS, DRD5, ZFP1, RAB31, NDUFA1, COX7B, SLC44A1, GATM, FSD1, HERPUD1, TNNT1, GOLPH3,
IDH3B, DMP1, NDUFC1, SETDB2, HAAO, YTHDC1, GATA3, FRYL, PAPPA, QNG1, EOGT, STK33, ZNF519, ADPRH, EDIL3, CDYL2, HSD17B7, UROD, PRKCB, SFTPC, NTAQ1, RINL, CNTN6, SP1, EIF4A2,
TJP2, SLC35E2B, IFNLR1, FADS6, ACTL6A, MRPS28, BPGM, SCGN, ATP6V0E2, PLEKHG1, TAF4B, FTO, NHLRC2, MAP7D1, MYO1D, GAB1, ENPP6, ACTR1A, PATL2, MOG, TNNI3K, HSP90B1, PALS2, MXD1, FAM193A,
HJV, TMEM33, MAP4K2, COPS5, N4BP3, KLHL9, NTN4, CATSPERD, TTLL5, SGK1, HSPA9, PPM1N, GAREM2, SLC20A2, AZIN2, LAMA3, INHBB, PPTC7, KCNS3, CCDC187, CSRP1, CTHRC1, ELOVL6, PLAU, RRM2,
LDLRAD3, ADSS1, PCDHB15, RDH16, SCRT1, ABCA2, RTN4IP1, LRRC71, LLPH, ADGRG1, NAGS, PCID2, TSHB, PKD2L2, SCN4B, HGS, DOK1, PPP1R27, CRELD1, GOLGA4, PARD6A, CCP110, ERBB3, HLTF, GPR22,
PRSS22, TMEM258, TP53I13, DRG1, ATAD5, DNAI2, MRPS11, LIG4, COPA, OSTF1, RNF13, BPNT1, ZFYVE9, FDXR, PROM1, NDUFA12, KIFC3, DBX1, DNAJC25, NDUFB5, FASTKD3, ATP6V1H, DEPTOR, NUS1, GP9,
ODAM, HMGXB4, SLC24A2, IARS2, TRPC3, IL17RE, FLT3, SPOPL, DPYSL2, KLK14, C1orf198, PKN3, ITGA3, ARRDC3, TSPAN2, SNRK, ATP1B3, KCNH6, NFKBID, MRPS10, TRIM42, DACH2, GABRG3, SCAPER, TBC1D10C,
SOX13, PCDH10, SNX19, FAM78B, FGFR2, BLTP3B, DMAC2L, NUP210, OR52I2, MSANTD4, ENDOG, ZC2HC1A, PLAAT1, SAMD10, EXOC6B, MYRF, DNAH8, MAPK11, NIPSNAP1, ICMT, ARRB1, NDUFAF5, CADPS, FUT4, MIPOL1,
TNFRSF8, SHE, SEMA7A, CHCHD10, TRMU, ANGPTL2, SLC7A10, KDM4D, IQSEC1, SOS1, C1orf53, TMEM132C, AFP, PTAFR, RNF103, RNF166, ZNF251, VEGFB, TAOK2, CHRDL1, NDUFAB1, MSL1, CLDN22, PHKG2, B3GAT3,
PTAR1, DNHD1, ERMARD, CBX8, VPS36, HCN3, LAMP1, TBC1D15, PMM2, STRBP, SLC61A1, S100A4, SNX9, NADK2, BCAS3, MPZL1, MEN1, PSME4, HCAR2, CHCHD3, BSDC1, SLC35A5, SF3B2, CARD19, BCAS1,
PGK1, PPARD, DSCC1, STK36, LPCAT1, BCOR, BRS3, ERMP1, BMX, CLDN5, ADAM32, PEX16, DCTN1, RND1, HAO1, GSN, GIPC2, ICAM1, CERK, SELENOI, SPAST, CLEC4M, MUL1, EIF5A2, RPS20,
PTER, PHB2, HYKK, HJURP, DHRS13, ZKSCAN2, PDIA6, LAPTM4B, MRGPRG, KNOP1, DDRGK1, KLF2, NXPE3, KCTD20, ERI1, DEFB116, FRS3, ENPP2, PCYOX1L, LGI4, PRKCD, NDUFA10, OGFOD2, SDF4, HS6ST3,
CCR2, NHERF1, CDAN1, DCUN1D4, NEURL2, CEACAM19, LIN54, LANCL3, CD9, PAIP2B, RIC3, ACYP2, CKAP5, LRCOL1, DNAH6, NME5, SIPA1L2, SC5D
